Organism: Homo sapiens
Source: DoRothEA, low-confidence levels D and E
Confidence scale: A (highest, curated) to E (lowest, predicted from motifs or co-expression)

Confidence E, positive mode of regulation (39):
ACIN1, ANKRD26, AP3M2, ATM, BIRC2, CASP8AP2, CCDC90B, CEP135, CEP97, DCAF17, ELP1, EXD2, EXOSC3, FAM149B1, GABPA, GGCX, HEMK2, HP1BP3, INTS8, MCM8, MPHOSPH9, NFYA, ORC4, PAPOLA, PHF6,
POGK, QRICH2, RBM12B, SNAPC3, SUPT20H, TBCK, TTC5, ZBTB1, ZNF248, ZNF283, ZNF737, ZNF780B, ZNF793, ZNF891

Transcription factor: ZNF718 (zinc finger protein 718)
